PMC2913282-msb201031-s3.xls-MR GC-Supplementary Table II Candidate Master Regulators Of Germinal Center Formation NR3C2
Homo sapiens, Enrichr library Rummagene transcription factors

Study: PMC2913282
Set type: gene sets mined from supplementary tables of open-access papers
Resource: https://rummagene.com/

Genes (119):
- TCF7 (transcription factor 7)
- PAX8 (paired box 8)
- PTTG1 (PTTG1 regulator of sister chromatid separation, securin)
- TF (transferrin)
- RBPJ (recombination signal binding protein for immunoglobulin kappa J region)
- MAZ (MYC associated zinc finger protein)
- E2F5 (E2F transcription factor 5)
- SP3 (Sp3 transcription factor)
- IRF9 (interferon regulatory factor 9)
- TGIF1 (TGFB induced factor homeobox 1)
- ENO1 (enolase 1)
- KLF12 (KLF transcription factor 12)
- PBX2 (PBX homeobox 2)
- CUX1 (cut like homeobox 1)
- SMAD3 (SMAD family member 3)
- MTF1 (metal regulatory transcription factor 1)
- IRF5 (interferon regulatory factor 5)
- RBL2 (RB transcriptional corepressor like 2)
- ESR1 (estrogen receptor 1)
- LMO2 (LIM domain only 2)
- ETS1 (ETS proto-oncogene 1, transcription factor)
- SMAD1 (SMAD family member 1)
- FOXO3 (forkhead box O3)
- STAT3 (signal transducer and activator of transcription 3)
- IRF3 (interferon regulatory factor 3)
- BHLHE40 (basic helix-loop-helix family member e40)
- ERF (ETS2 repressor factor)
- FLI1 (Fli-1 proto-oncogene, ETS transcription factor)
- NFIC (nuclear factor I C)
- FOXM1 (forkhead box M1)
- RELA (RELA proto-oncogene, NF-kB subunit)
- HIF1A (hypoxia inducible factor 1 subunit alpha)
- ARNT (aryl hydrocarbon receptor nuclear translocator)
- VDR (vitamin D receptor)
- IRF7 (interferon regulatory factor 7)
- PRDM2 (PR/SET domain 2)
- CBFB (core-binding factor subunit beta)
- RUNX1 (RUNX family transcription factor 1)
- TFAP4 (transcription factor AP-4)
- TP53 (tumor protein p53)
- SOX5 (SRY-box transcription factor 5)
- PTTG3P (pituitary tumor-transforming 3, pseudogene)
- DBP (D-box binding PAR bZIP transcription factor)
- POU2F1 (POU class 2 homeobox 1)
- TCF3 (transcription factor 3)
- GABPA (GA binding protein transcription factor subunit alpha)
- IRF1 (interferon regulatory factor 1)
- ZNF148 (zinc finger protein 148)
- TBX5 (T-box transcription factor 5)
- POU6F1 (POU class 6 homeobox 1)
- NFYA (nuclear transcription factor Y subunit alpha)
- TFDP1 (transcription factor Dp-1)
- MAX (MYC associated transcriptional regulator X)
- NCOA1 (nuclear receptor coactivator 1)
- NR1H2 (nuclear receptor subfamily 1 group H member 2)
- NFATC1 (nuclear factor of activated T cells 1)
- MZF1 (myeloid zinc finger 1)
- MYF6 (myogenic factor 6)
- JUNB (JunB proto-oncogene, AP-1 transcription factor subunit)
- STAT4 (signal transducer and activator of transcription 4)
- RB1 (RB transcriptional corepressor 1)
- STAT5A (signal transducer and activator of transcription 5A)
- USF2 (upstream transcription factor 2, c-fos interacting)
- ZBTB18 (zinc finger and BTB domain containing 18)
- MXI1 (MAX interactor 1, dimerization protein)
- STAT6 (signal transducer and activator of transcription 6)
- MYB (MYB proto-oncogene, transcription factor)
- GABPB2 (GA binding protein transcription factor subunit beta 2)
- RARG (retinoic acid receptor gamma)
- STAT2 (signal transducer and activator of transcription 2)
- TFDP3 (transcription factor Dp family member 3)
- BCL6 (BCL6 transcription repressor)
- E2F3 (E2F transcription factor 3)
- CEBPB (CCAAT enhancer binding protein beta)
- REL (REL proto-oncogene, NF-kB subunit)
- ETV6 (ETS variant transcription factor 6)
- AHR (aryl hydrocarbon receptor)
- POU2F2 (POU class 2 homeobox 2)
- CREM (cAMP responsive element modulator)
- HNF1A (HNF1 homeobox A)
- PTTG2 (pituitary tumor-transforming 2)
- SMAD5 (SMAD family member 5)
- FOSL1 (FOS like 1, AP-1 transcription factor subunit)
- POU2AF1 (POU class 2 homeobox associating factor 1)
- RXRA (retinoid X receptor alpha)
- SPIB (Spi-B transcription factor)
- SMAD2 (SMAD family member 2)
- NFKB2 (nuclear factor kappa B subunit 2)
- HMGA1 (high mobility group AT-hook 1)
- FOSL2 (FOS like 2, AP-1 transcription factor subunit)
- FOSB (FosB proto-oncogene, AP-1 transcription factor subunit)
- SOX2 (SRY-box transcription factor 2)
- RARA (retinoic acid receptor alpha)
- FOXJ2 (forkhead box J2)
- NR1H3 (nuclear receptor subfamily 1 group H member 3)
- E2F4 (E2F transcription factor 4)
- NFATC3 (nuclear factor of activated T cells 3)
- NRF1 (nuclear respiratory factor 1)
- THRA (thyroid hormone receptor alpha)
- JUND (JunD proto-oncogene, AP-1 transcription factor subunit)
- TFE3 (transcription factor binding to IGHM enhancer 3)
- ATF5 (activating transcription factor 5)
- PBX3 (PBX homeobox 3)
- CREB1 (cAMP responsive element binding protein 1)
- NR3C1 (nuclear receptor subfamily 3 group C member 1)
- FOXO4 (forkhead box O4)
- HSF2 (heat shock transcription factor 2)
- ZBTB7A (zinc finger and BTB domain containing 7A)
- E2F1 (E2F transcription factor 1)
- JUN (Jun proto-oncogene, AP-1 transcription factor subunit)
- SMAD4 (SMAD family member 4)
- CDX2 (caudal type homeobox 2)
- RUNX3 (RUNX family transcription factor 3)
- YY1 (YY1 transcription factor)
- IRF4 (interferon regulatory factor 4)
- EP300 (EP300 lysine acetyltransferase)
- FOXO1 (forkhead box O1)
- ATF1 (activating transcription factor 1)
- NFYB (nuclear transcription factor Y subunit beta)
